Organism: Candida albicans SC5314
Source: Gene Ontology annotations
Aspect: biological process
Evidence codes: IBA biological aspect of ancestor; NAS non-traceable author statement

Genes annotated directly (3):
- FCY23 (Fcy23p): involved in, IBA
- FCY24 (Fcy24p): involved in, IBA
- TNA1 (Tna1p): acts upstream of or within, NAS PMID:15470236

Further genes annotated to more specific terms (10):
CAALFM_C106510CA CAALFM_C202580WA CAALFM_C206520CA CAALFM_C305380WA CAALFM_C402510WA CAALFM_C602650CA CAALFM_C603540WA RUT1 SEF1 VHT1

GO term: vitamin transport
The directed movement of vitamins into, out of or within a cell, or between cells, by means of some agent such as a transporter or pore. A vitamin is one of a number of unrelated organic substances that occur in many foods in small amounts and that are necessary in trace amounts for the normal metabolic functioning of the body.
Identifier: GO:0051180
Parent terms: is a transport
Child terms with annotated genes: biotin transport (1); folic acid transport (1); thiamine transport (1); riboflavin transport (6); vitamin transmembrane transport (3)
